Hematopoietic stem cell, Peripheral blood
Mus musculus, CellMarker 2.0

Cell Ontology: CL:0000037
Papers: Hematopoietic reconstitution of syngeneic mice with a peripheral blood-derived, monoclonal CD34-, Sca-1+, Thy-1(low), c-kit+ stem cell line. Journal of hematotherapy & stem cell research 2000 (PMID 10634171) | Status of stem cells in diabetic nephropathy: predictive and preventive potentials. The EPMA journal 2016 (PMID 27729946)
Tissue: Peripheral blood
Condition: normal

Marker genes (5):
- Cd34 (CD34 antigen): experiment (PMID 10634171)
- Kit (Kit proto-oncogene receptor tyrosine kinase): experiment (PMID 10634171, 27729946)
- Ly6a (lymphocyte antigen 6 family member A): reported as Sca-1; experiment (PMID 10634171, 27729946)
- Pecam1 (platelet/endothelial cell adhesion molecule 1): experiment (PMID 27729946)
- Thy1 (thymus cell antigen 1, theta): experiment (PMID 10634171)
